glycerol metabolic process
Homo sapiens, Harmonizome dataset GO Biological Process Annotations 2025

The chemical reactions and pathways involving glycerol, 1,2,3-propanetriol, a sweet, hygroscopic, viscous liquid, widely distributed in nature as a constituent of many lipids. (Gene Ontology, GO_0006071)

Link: http://amigo.geneontology.org/amigo/term/GO:0006071
Set type: biological process
Association: gene-biological process associations from curated gene annotations
Measurement: association by literature curation

Genes (11):
ANGPTL3, COQ2, COQ3, GK, GK2, GK3, GK5, GOLT1A, PGP, TKFC, TPI1
